# stapes ankylosis with broad thumbs and toes

Organism: Homo sapiens
Source: GenCC gene-disease validity submissions

Genes (1):
- NOG (noggin): supportive (autosomal dominant, Orphanet) PMID:12089654

Identifier: MONDO:0008484
